Organism: Drosophila melanogaster
Source: Gene Ontology annotations
Aspect: biological process
Evidence codes: IBA biological aspect of ancestor

Genes annotated directly (3):
- Jheh1: involved in, IBA
- Jheh2: involved in, IBA
- Jheh3: involved in, IBA

GO term: epoxide metabolic process
The chemical reactions and pathways involving epoxides, compounds in which an oxygen atom is directly attached to two adjacent or non-adjacent carbon atoms of a carbon chain or ring system; thus cyclic ethers.
Identifier: GO:0097176
Synonyms: epoxide metabolism
Parent terms: is a metabolic process
